Organism: Mus musculus
Source: Gene Ontology annotations
Aspect: biological process
Evidence codes: IEA electronic annotation

Genes annotated directly (1):
- Slc17a5 (solute carrier family 17 (anion/sugar transporter), member 5): involved in, IEA

GO term: D-glucuronate transmembrane transport
The process in which D-glucuronate, the D-enantiomer of glucuronate, is transported across a lipid bilayer, from one side of a membrane to the other.
Identifier: GO:0042874
Parent terms: is a glucuronate transmembrane transport
